Organism: Mus musculus
Source: Mouse Genome Informatics, Mammalian Phenotype annotations of single-gene genotypes

Genes whose perturbation gives this phenotype (2):
- Rp2 (retinitis pigmentosa 2 homolog): Rp2<Gt(EUCJ0183f04)Hmgu>/Rp2<Gt(EUCJ0183f04)Hmgu> PMID:25422369
- Fkrp (fukutin related protein): Fkrp<tvrm53>/Fkrp<tvrm53> PMID:28859131

Further genes annotated to more specific terms (82):
Adam9, Adrb2, Agpat3, Asrgl1, Atf6, Bsg, C3, C3ar1, Cacna1f, Cep250, Cep78, Cerkl, Cfap418, Cfh, Clcc1, Cnga1, Cnga3, Crx, Ctnna1, Cwc27, Cx3cr1, Cyp4v3, Eml1, Enkd1, Epg5,
Epor, Fam161a, Fmr1, Fscn2, Glra1, Gnat2, Gpr75, Grm6, Grn, Gt(ROSA)26Sor, Hcar1, Hkdc1, Hsp90aa1, Impg2, Irf3, Kl, Lpcat1, Lrit3, Lrp5, Lztfl1, Mapk8, Mef2d, Mfrp, Mir183, mt-Nd6,
Mtnr1a, Myo7a, Nmnat1, nob10, Opn1mw, Pcare, Pcdh15, Pitx2, Prph2, Ptpn6, Rab28, Rbp4, rd24, Reep6, Rho, Rp1, Rpgr, Rpgrip1, Rs1, Rtbdn, Samd7, Sdccag8, Sirt6, Slc38a8, Slc4a5,
Sod1, Tlcd3b, Tshr, Ttll5, Tubgcp4, Tyr, Yap1

Phenotype: abnormal b-wave amplitude
anomaly in the size (height or maximum displacement) of the b-wave as measured in the electroretinogram
Identifier: MP:0012031
Parent terms: is a abnormal b-wave shape
Child terms with annotated genes: decreased b-wave amplitude (81); increased b-wave amplitude (2)
